Organism: Canis lupus familiaris
Source: Gene Ontology annotations
Aspect: biological process
Evidence codes: IBA biological aspect of ancestor; IEA electronic annotation; ISS sequence or structural similarity

Genes annotated directly (5):
- A0A8I3NB07: involved in, IBA; IEA
- IGF2 (insulin like growth factor 2): involved in, IBA; IEA
- IL12B (interleukin 12B): involved in, IEA; ISS
- IL18 (interleukin 18): involved in, ISS PMID:8766574
- IL2RA (interleukin 2 receptor subunit alpha): involved in, IBA

Genes annotated directly: involved in, IEA (8):
- PYCARD (PYD and CARD domain containing)
- IL12RB1 (interleukin 12 receptor subunit beta 1)
- IGFBP2 (insulin like growth factor binding protein 2)
- FADD (Fas associated via death domain)
- ICOSLG (inducible T cell costimulator ligand)
- HMGB1 (high mobility group box 1)
- SLAMF1 (signaling lymphocytic activation molecule family member 1)
- IL23A (interleukin 23 subunit alpha)

GO term: positive regulation of activated T cell proliferation
Any process that activates or increases the rate or extent of activated T cell proliferation.
Identifier: GO:0042104
Synonyms: positive regulation of activated T lymphocyte proliferation; positive regulation of activated T-cell proliferation; positive regulation of activated T-lymphocyte proliferation; up regulation of activated T cell proliferation; up-regulation of activated T cell proliferation; upregulation of activated T cell proliferation
Parent terms: is a positive regulation of T cell proliferation; is a regulation of activated T cell proliferation
Regulates: positively regulates activated T cell proliferation
